NONHSAG044284
Homo sapiens, miEAA, NPInter mature

microRNAs (4):
hsa-miR-323a-3p, hsa-miR-200a-5p, hsa-miR-493-5p, hsa-miR-141-3p
